Organism: Danio rerio
Source: FishEnrichr library Phenotype GeneRIF Predicted zscore
Set type: genes predicted for the term from their co-expression with genes already linked to it

Genes (37):
abrab appb avpr1ab ccdc136b cdx1b celf2 clcn2b clstn1 cplx2a draxina egfra eno2 fgf1a fgfrl1b gja1b glra1 hsp70.3 hsp90aa1.2 kcnip3b kif1b ldb2a lef1 lurap1 mbpa mef2cb
msi2b mul2 ndrg4 nsfa pcdh15a rxfp1 scube1 sim1a slit1a snap25a tcf7l2 tgfb1a

Gene list: olfactory nerve formation
